Disease: spermatogenic failure 70
Species: Drosophila melanogaster
Database: Alliance of Genome Resources disease annotations
Description: A spermatogenic failure characterized by azoospermia or sperm immotility and necrozoospermia that has material basis in homozygous mutation in the PDHA2 gene on chromosome 4q22.3.
Identifier: DOID:0070569
Synonyms: SPGF70
Parent terms: is a autosomal recessive disease; is a spermatogenic failure
Evidence codes: IEA electronic annotation

Associated genes (2):
- CG7024 (uncharacterized protein): implicated via orthology, IEA based on PDHA2 (Hsa)
- Pdha (Pyruvate dehydrogenase E1 alpha subunit): implicated via orthology, IEA based on PDHA2 (Hsa)
